# TG(22:0/22:6(4Z,7Z,10Z,13Z,16Z,19Z)/24:1(15Z))

Organism: Homo sapiens
Source: Harmonizome dataset HMDB Metabolites of Enzymes
Set type: metabolite
Association: protein-metabolite associations by manual literature curation
Measurement: association by literature curation

Genes (34):
- APOA1 (apolipoprotein A1)
- APOA4 (apolipoprotein A4)
- APOA5 (apolipoprotein A5)
- APOB (apolipoprotein B)
- APOC3 (apolipoprotein C3)
- APOE (apolipoprotein E)
- CD36 (CD36 molecule (CD36 blood group))
- CEL (carboxyl ester lipase)
- CES1 (carboxylesterase 1)
- CETP (cholesteryl ester transfer protein)
- CPT1A (carnitine palmitoyltransferase 1A)
- CPT1B (carnitine palmitoyltransferase 1B)
- CPT2 (carnitine palmitoyltransferase 2)
- DGAT1 (diacylglycerol O-acyltransferase 1)
- DGAT2 (diacylglycerol O-acyltransferase 2)
- LIPA (lipase A, lysosomal acid type)
- LIPC (lipase C, hepatic type)
- LIPE (lipase E, hormone sensitive type)
- LIPF (lipase F, gastric type)
- LIPG (lipase G, endothelial type)
- LPL (lipoprotein lipase)
- MGLL (monoglyceride lipase)
- MOGAT1 (monoacylglycerol O-acyltransferase 1)
- MOGAT2 (monoacylglycerol O-acyltransferase 2)
- MOGAT3 (monoacylglycerol O-acyltransferase 3)
- MTTP (microsomal triglyceride transfer protein)
- P4HB (prolyl 4-hydroxylase subunit beta)
- PLB1 (phospholipase B1)
- PNLIP (pancreatic lipase)
- PNLIPRP1 (pancreatic lipase related protein 1)
- PNLIPRP2 (pancreatic lipase related protein 2 (gene/pseudogene))
- PNPLA3 (patatin like domain 3, 1-acylglycerol-3-phosphate O-acyltransferase)
- PNPLA4 (patatin like domain 4, phospholipase and triacylglycerol lipase)
- SLC27A1 (solute carrier family 27 member 1)

Link: http://www.hmdb.ca/metabolites/HMDB46965
